Organism: Homo sapiens
Source: Harmonizome dataset GO Biological Process Annotations 2025
Set type: biological process
Association: gene-biological process associations from curated gene annotations
Measurement: association by literature curation

Genes (72):
- TNF (tumor necrosis factor)
- INO80 (INO80 complex ATPase subunit)
- RFWD3 (ring finger and WD repeat domain 3)
- GADD45A (growth arrest and DNA damage inducible alpha)
- USP28 (ubiquitin specific peptidase 28)
- IKBIP (IKBKB interacting protein)
- BABAM1 (BRISC and BRCA1 A complex member 1)
- EYA1 (EYA transcriptional coactivator and phosphatase 1)
- DCUN1D3 (defective in cullin neddylation 1 domain containing 3)
- ECT2 (epithelial cell transforming 2)
- NABP2 (nucleic acid binding protein 2)
- FIGNL1 (fidgetin like 1)
- H2AX (H2A.X variant histone)
- RHNO1 (RAD9-HUS1-RAD1 interacting nuclear orphan 1)
- MRNIP (MRN complex interacting protein)
- PRKAA1 (protein kinase AMP-activated catalytic subunit alpha 1)
- BLM (BLM RecQ like helicase)
- MTA1 (metastasis associated 1)
- KDM4D (lysine demethylase 4D)
- HUS1 (HUS1 checkpoint clamp component)
- TELO2 (telomere maintenance 2)
- ATM (ATM serine/threonine kinase)
- EYA3 (EYA transcriptional coactivator and phosphatase 3)
- LIG4 (DNA ligase 4)
- CLOCK (clock circadian regulator)
- EEF1D (eukaryotic translation elongation factor 1 delta)
- MSH2 (mutS homolog 2)
- SPIDR (scaffold protein involved in DNA repair)
- RNF168 (ring finger protein 168)
- BRCA2 (BRCA2 DNA repair associated)
- RAD9A (RAD9 checkpoint clamp component A)
- XRRA1 (X-ray radiation resistance associated 1)
- MAPK14 (mitogen-activated protein kinase 14)
- RAD51AP1 (RAD51 associated protein 1)
- GRB2 (growth factor receptor bound protein 2)
- RNF8 (ring finger protein 8)
- MEN1 (menin 1)
- RAD9B (RAD9 checkpoint clamp component B)
- BARD1 (BRCA1 associated RING domain 1)
- TICRR (TOPBP1 interacting checkpoint and replication regulator)
- INIP (INTS3 and NABP interacting protein)
- INTS3 (integrator complex subunit 3)
- NHEJ1 (non-homologous end joining factor 1)
- BRCC3 (BRCA1/BRCA2-containing complex subunit 3)
- TANK (TRAF family member associated NFKB activator)
- STK11 (serine/threonine kinase 11)
- BABAM2 (BRISC and BRCA1 A complex member 2)
- UIMC1 (ubiquitin interaction motif containing 1)
- FANCD2 (FA complementation group D2)
- IFI16 (interferon gamma inducible protein 16)
- PAXIP1 (PAX interacting protein 1)
- CNOT12 (CCR4-NOT transcription complex subunit 12)
- XRCC4 (X-ray repair cross complementing 4)
- CDPF1 (cysteine rich DPF motif domain containing 1)
- BRAT1 (BRCA1 associated ATM activator 1)
- TP53 (tumor protein p53)
- KAT5 (lysine acetyltransferase 5)
- SIRT1 (sirtuin 1)
- CARD16 (caspase recruitment domain family member 16)
- TOPBP1 (DNA topoisomerase II binding protein 1)
- ABRAXAS1 (abraxas 1, BRCA1 A complex subunit)
- RAD51 (RAD51 recombinase)
- PRPF38B (pre-mRNA processing factor 38B)
- SWI5 (SWI5 homologous recombination repair protein)
- AEN (apoptosis enhancing nuclease)
- INTS7 (integrator complex subunit 7)
- BRSK1 (BR serine/threonine kinase 1)
- NABP1 (nucleic acid binding protein 1)
- BRCA1 (BRCA1 DNA repair associated)
- SMPD1 (sphingomyelin phosphodiesterase 1)
- RHOB (ras homolog family member B)
- RRAD (RRAD, Ras related glycolysis inhibitor and calcium channel regulator)

Set: response to ionizing radiation
Any process that results in a change in state or activity of a cell or an organism (in terms of movement, secretion, enzyme production, gene expression, etc.) as a result of a ionizing radiation stimulus. Ionizing radiation is radiation with sufficient energy to remove electrons from atoms and may arise from spontaneous decay of unstable isotopes, resulting in alpha and beta particles and gamma rays. Ionizing radiation also includes X-rays. (Gene Ontology, GO_0010212)
Link: http://amigo.geneontology.org/amigo/term/GO:0010212
